Disease: antithrombin III deficiency
Species: Mus musculus
Database: Alliance of Genome Resources disease annotations
Description: A thrombophilia that is characterized by the tendency to form clots in the veins.
Identifier: DOID:3755
Synonyms: antithrombin 3 deficiencies; Antithrombin 3 Deficiency; ANTITHROMBIN DEFICIENCY; Antithrombin III Deficiencies; AT3D; AT III deficiency
Parent terms: is a autosomal dominant disease; is a autosomal recessive disease; is a thrombophilia; is a blood protein disease; is a Inherited Blood Coagulation Disease
Evidence codes: IEA electronic annotation; TAS traceable author statement

Associated genes (1):
- Serpinc1 (serine (or cysteine) peptidase inhibitor, clade C (antithrombin), member 1): implicated, TAS (Serpinc1<tm1Dwr>) PMID:14592998 | implicated via orthology, IEA based on SERPINC1 (Hsa)
